alpha-amylase activity (GO:0004556)
Drosophila melanogaster, FlyEnrichr library GO Molecular Function 2018

Set type: genes annotated to a Gene Ontology molecular function

Genes (12):
- Mal-A5 (Maltase A5)
- Mal-A7 (Maltase A7)
- Mal-A8 (Maltase A8)
- Mal-A6 (Maltase A6)
- Mal-A2 (Maltase A2)
- Mal-A4 (Maltase A4)
- Mal-A3 (Maltase A3)
- Amy-d (Amylase distal)
- Mal-B2 (Maltase B2)
- Amy-p (Amylase proximal)
- Mal-A1 (Maltase A1)
- Mal-B1 (Maltase B1)
